# Polydactyly

Organism: Homo sapiens
Source: Enrichr library DisGeNET
Set type: genes associated with a disease
Resource: https://www.disgenet.org

Genes (145):
- C2CD3 (C2 domain containing 3 centriole elongation regulator)
- TTC21B (tetratricopeptide repeat domain 21B)
- TMEM216 (transmembrane protein 216)
- SMO (smoothened, frizzled class receptor)
- GLI2 (GLI family zinc finger 2)
- CKAP2L (cytoskeleton associated protein 2L)
- IFT52 (intraflagellar transport 52)
- TBX22 (T-box transcription factor 22)
- AHI1 (Abelson helper integration site 1)
- BBS5 (Bardet-Biedl syndrome 5)
- EVC2 (EvC ciliary complex subunit 2)
- TWIST1 (twist family bHLH transcription factor 1)
- ALX4 (ALX homeobox 4)
- WDR35 (WD repeat domain 35)
- MIPOL1 (mirror-image polydactyly 1)
- CEP120 (centrosomal protein 120)
- GPC3 (glypican 3)
- FGFR2 (fibroblast growth factor receptor 2)
- INPP5E (inositol polyphosphate-5-phosphatase E)
- SUFU (SUFU negative regulator of hedgehog signaling)
- UBE3B (ubiquitin protein ligase E3B)
- FBXW11 (F-box and WD repeat domain containing 11)
- TBX5 (T-box transcription factor 5)
- TFAP2B (transcription factor AP-2 beta)
- KIAA0586 (KIAA0586)
- BRD2 (bromodomain containing 2)
- IFT172 (intraflagellar transport 172)
- HOXD13 (homeobox D13)
- NPHP3 (nephrocystin 3)
- B9D1 (B9 domain containing 1)
- TMEM67 (transmembrane protein 67)
- PNPLA6 (patatin like domain 6, lysophospholipase)
- NEK1 (NIMA related kinase 1)
- CCN6 (cellular communication network factor 6)
- PTCH2 (patched 2)
- KIF7 (kinesin family member 7)
- FRAS1 (Fraser extracellular matrix complex subunit 1)
- SMOC1 (SPARC related modular calcium binding 1)
- CCND2 (cyclin D2)
- DYNC2I2 (dynein 2 intermediate chain 2)
- IFT74 (intraflagellar transport 74)
- WDR19 (WD repeat domain 19)
- KIF3A (kinesin family member 3A)
- RPGRIP1L (RPGRIP1 like)
- DYNC2H1 (dynein cytoplasmic 2 heavy chain 1)
- MBTPS2 (membrane bound transcription factor peptidase, site 2)
- HOXA13 (homeobox A13)
- AKT3 (AKT serine/threonine kinase 3)
- SDCCAG8 (SHH signaling and ciliogenesis regulator SDCCAG8)
- KPNA4 (karyopherin subunit alpha 4)
- PDE6D (phosphodiesterase 6D)
- RAB23 (RAB23, member RAS oncogene family)
- PTCH1 (patched 1)
- DYNC2I1 (dynein 2 intermediate chain 1)
- PIK3CA (phosphatidylinositol-4,5-bisphosphate 3-kinase catalytic subunit alpha)
- TFAP2A (transcription factor AP-2 alpha)
- BBS7 (Bardet-Biedl syndrome 7)
- FREM2 (FRAS1 related extracellular matrix 2)
- ARMC9 (armadillo repeat containing 9)
- TBX3 (T-box transcription factor 3)
- RBM10 (RNA binding motif protein 10)
- PORCN (porcupine O-acyltransferase)
- HPD (4-hydroxyphenylpyruvate dioxygenase)
- BHLHA9 (basic helix-loop-helix family member a9)
- CREBBP (CREB binding lysine acetyltransferase)
- EP300 (EP300 lysine acetyltransferase)
- TMEM138 (transmembrane protein 138)
- LBR (lamin B receptor)
- MEGF8 (multiple EGF like domains 8)
- B9D2 (B9 domain containing 2)
- FGF10 (fibroblast growth factor 10)
- PCBD1 (pterin-4 alpha-carbinolamine dehydratase 1)
- EVC (EvC ciliary complex subunit 1)
- FGFR1 (fibroblast growth factor receptor 1)
- CILK1 (ciliogenesis associated kinase 1)
- CC2D2A (coiled-coil and C2 domain containing 2A)
- SPINT2 (serine peptidase inhibitor, Kunitz type 2)
- WDPCP (WD repeat containing planar cell polarity effector)
- TMEM107 (transmembrane protein 107)
- IFT88 (intraflagellar transport 88)
- BBS9 (Bardet-Biedl syndrome 9)
- MKS1 (MKS transition zone complex subunit 1)
- LMBR1 (limb development membrane protein 1)
- SHH (sonic hedgehog signaling molecule)
- PTEN (phosphatase and tensin homolog)
- IFT140 (intraflagellar transport 140)
- ZSWIM6 (zinc finger SWIM-type containing 6)
- GDF5 (growth differentiation factor 5)
- LRP4 (LDL receptor related protein 4)
- TMEM231 (transmembrane protein 231)
- CD96 (CD96 molecule)
- PITX1 (paired like homeodomain 1)
- CEP290 (centrosomal protein 290)
- TULP3 (TUB like protein 3)
- DDX59 (DEAD-box helicase 59)
- IHH (Indian hedgehog signaling molecule)
- DYNC2LI1 (dynein cytoplasmic 2 light intermediate chain 1)
- HNRNPK (heterogeneous nuclear ribonucleoprotein K)
- USP9X (ubiquitin specific peptidase 9 X-linked)
- MKKS (MKKS centrosomal shuttling protein)
- ARMC8 (armadillo repeat containing 8)
- TRIM32 (tripartite motif containing 32)
- TCTN2 (tectonic family member 2)
- CEP164 (centrosomal protein 164)
- CEP41 (centrosomal protein 41)
- GRIP1 (glutamate receptor interacting protein 1)
- IFT54 (intraflagellar transport 54)
- ZNF141 (zinc finger protein 141)
- WNT7A (Wnt family member 7A)
- OFD1 (OFD1 centriole and centriolar satellite protein)
- TMEM237 (transmembrane protein 237)
- BBS1 (Bardet-Biedl syndrome 1)
- PROM1 (prominin 1)
- IFT27 (intraflagellar transport 27)
- ALMS1 (ALMS1 centrosome and basal body associated protein)
- BBS10 (Bardet-Biedl syndrome 10)
- HYLS1 (HYLS1 centriolar and ciliogenesis associated)
- BBS2 (Bardet-Biedl syndrome 2)
- BBS12 (Bardet-Biedl syndrome 12)
- DYNLT2B (dynein light chain Tctex-type 2B)
- TTC8 (tetratricopeptide repeat domain 8)
- FGFR3 (fibroblast growth factor receptor 3)
- FBLN1 (fibulin 1)
- ARL6 (ARF like GTPase 6)
- CSPP1 (centrosome and spindle pole associated protein 1)
- SALL1 (spalt like transcription factor 1)
- CENPF (centromere protein F)
- ZBTB16 (zinc finger and BTB domain containing 16)
- IFT80 (intraflagellar transport 80)
- IQCE (IQ motif containing E)
- GLI3 (GLI family zinc finger 3)
- BMP4 (bone morphogenetic protein 4)
- BBS4 (Bardet-Biedl syndrome 4)
- EBP (EBP cholestenol delta-isomerase)
- ALX3 (ALX homeobox 3)
- SC5D (sterol-C5-desaturase)
- PIK3R2 (phosphoinositide-3-kinase regulatory subunit 2)
- TCTN3 (tectonic family member 3)
- IFT43 (intraflagellar transport 43)
- AGO2 (argonaute RISC catalytic component 2)
- CDCA7 (cell division cycle associated 7)
- SALL4 (spalt like transcription factor 4)
- VSX1 (visual system homeobox 1)
- LZTFL1 (leucine zipper transcription factor like 1)
- HESX1 (HESX homeobox 1)
